Organism: Xenopus tropicalis
Source: Alliance of Genome Resources disease annotations
Evidence codes: IEA electronic annotation

Associated genes (1):
- syp (synaptophysin): implicated via orthology, IEA based on SYP (Hsa)

Disease: non-syndromic X-linked intellectual disability 96
A non-syndromic X-linked intellectual disability characterized by mild to moderate intellectual disability that has material basis in hemizygous mutation in SYP on chromosome Xp11.23.
Identifier: DOID:0112035
Synonyms: INTELLECTUAL DISABILITY, X-LINKED 96; MRX96; XLID96; X-linked intellectual developmental disorder 96; X-linked mental retardation 96
Parent terms: is a non-syndromic X-linked intellectual disability; is a X-linked recessive disease
